NR4A1 (nuclear receptor subfamily 4 group A member 1) (part 2 of 3)
Homo sapiens, TFLink, small- and large-scale evidence

Targets, continued:
ATF5, USPL1, RDH10, MYL12A, NDRG1, ELMO1, GID8, DCPH1, ZMYND8, TBC1D4, TCEAL1, FGFR4, NEDD9, NIPA1, ELOVL5, TMEM143, GUSB, RAB40C, RAP1GAP2, SLC39A8, COPS4, COPE, TMEM140, LIN7C, PHPT1,
PHB1, BHLHE41, LTBP1, PFKFB2, NIBAN3, TSNARE1, MROH6, GNAZ, PARP6, MKKS, MRE11, BCDIN3D, PSMB6, ATP12A, MTPN, EMC9, B4GALT7, ANKRD39, TOP2B, SLMAP, LRFN4, FYCO1, CSMD1, NNT, P2RY14,
SEMA5B, ZNF438, ZNF230, UCK2, KLHDC9, HSPA13, PYCR2, DPH3, OXLD1, TMEM139, PPM1H, GTF2I, USE1, TTI2, CDK11A, MTF2, PWP1, SMPDL3B, PAFAH1B3, ZNF621, COL9A2, REPIN1, ATP6V1A, UBXN8, CYB5D1,
RNF38, IL18RAP, VPS26B, DUSP19, RIMS2, TNRC18, EDDM13, RNF157, COL1A1, HDAC4, PNMA8A, MIDEAS, PLA2G15, CYP2E1, CEP104, RFX5, XAB2, SSNA1, TMA16, FADS1, SMU1, ZDHHC14, STAMBP, ACSBG2, VCPIP1,
CC2D2B, POLH, LYG2, POLR1B, ABCD3, UBE2F, BICD1, ADA2, TSC22D2, USP53, ZSCAN25, CAPS2, SIK2, HOXC9, RAC3, PCOLCE, TOM1L2, HNRNPH3, ZNF155, ZNF511-PRAP1, ANKRD28, KIF22, RWDD1, UQCC6, OS9,
HRH1, SNRNP27, NEIL1, INTS7, RBM33, CDC37L1, FRAT2, ZFP91, C5orf34, CWF19L2, SNX15, SULT1C2, EFNA4, ACSL1, RAF1, CD44, CFAP43, PABPN1, AIDA, DPY19L3, MRPL19, COXFA4L3, PPA1, TAF11, ELOC,
TRIM38, FAM13A, HACE1, PDCD10, ITGB7, ITGB1, PAK2, ID3, DIP2B, DNAL1, LIPG, SNX3, SUV39H2, PARP1, HEPHL1, ATP5F1D, NLRP3, PURA, ZBED11, ADGRF3, PKD2, SLC17A7, FREM1, B3GAT3, CUX1,
ATP5F1A, MRPS22, BTN2A2, TMEM35B, TCAIM, ZNF554, LEMD2, COG1, MCCC2, HMBS, SEC13, NFIB, MON1A, HMOX2, OSGEP, USP28, IDH1, RAP1GDS1, OGDHL, VPS41, CPEB4, NUDC, SLC35A3, ZNF827, LRRCC1,
COPS6, KMT5A, SARAF, NUDT3, C19orf44, IL17RE, ARHGEF10, PRKAA1, ZNF57, ZNF487, GLE1, DYNLL1, MALT1, RPS6KB1, SPICE1, WDR77, FAM53C, WBP11, ISOC2, INTS6, CA2, POLR2D, STAG2, HSPA9, DNAJB14,
PRKAR2B, MAP1LC3B, ETV3, ZNF584, NIBAN1, RAB5B, CRYBG1, OR11A1, RAD54B, GRIPAP1, TMEM160, ATG16L2, UBE2O, DOK1, CEP128, MOB4, NTN4, FLVCR2, FCF1, P4HA1, PLEKHG5, MRPS10, RBM20, SENP7, SEPTIN5,
SFMBT1, RPAP3, EIF3G, STRIP1, IQCE, YWHAZ, CASP7, NDUFB7, ZNF526, SSH1, EARS2, FLT3, SANBR, CCDC137, ITPRID2, ADPRS, SH3BP2, ERAS, BAMBI, ZNF329, CDADC1, CREBL2, HNRNPA1, NDUFB6, MRPL17,
DDX50, CORO1C, MUC1, UBE4A, MYCL, CLSTN3, PSMD3, PPFIA4, CDON, PIN4, PLA2G12A, DNAJB6, TRMT1L, SLC41A1, GPN2, MLIP, LCMT1, ARL3, WIPF1, RBBP5, ROGDI, LUC7L3, TEX10, SOX6, SRRM2,
CFAP410, SCAP, SFI1, RGS14, HYAL2, C2CD2, TBX4, PABPC1, DPP9, SNX10, ABCA4, TDP2, KIF18A, AKIRIN1, PXT1, ST8SIA1, RPL38, UFC1, PGK1, CEP120, G6PD, PPP3CA, PLCG2, MRPS7, ARHGEF19,
VSIR, RFC4, FBXO42, ZNF707, BCAS3, KLF7, TMSB4X, ZHX3, NFYB, LPP, SLC25A46, TUBB4B, FBXW11, TNFSF9, CSRNP2, MICAL3, WFDC3, STPG1, ACOX1, OMA1, H2BC4, UBE2D3, TUT4, DYNC2I2, FRMD3,
MAP2K2, CAGE1, ATE1, TOMM6, ERLN, ZNF235, FCGR2A, ZSCAN16, PCLAF, CLTC, TMEM245, SLAIN2, SLC30A6, FBXO30, DALRD3, AP4M1, WDR73, UBE2Q1, MTA2, ISLR2, LIFR, JMJD4, EMILIN2, ALDH4A1, SSB,
CNPY4, FDXR, NDUFA2, WBP1L, RBFA, PIK3R3, GLCE, CHGB, SFXN1, FOXO1, FBXO34, PAK1IP1, AHCTF1, VCPKMT, EIF3F, DCP2, GIT1, DYNLT2B, CLPTM1, HNRNPA0, GTF2E1, SEC31B, AFG2A, IMPA2, OTUD5,
RNF151, TYW3, FAM111A, PYCR3, HDAC8, UBR1, POLR3K, JMJD6, ANKRD44, POLA2, SEC11A, CHI3L1, PGM2L1, PCGF1, PARVG, ILDR2, PLAU, ABTB2, KDM4D, HSD17B6, TM9SF4, LSM2, SLC50A1, TPR, POGLUT2,
CHPF2, SLX4IP, GNB2, GTF3C5, NFXL1, GOSR2, TBC1D7, TIMMDC1, BMS1, ZSCAN21, SEC16B, PEX7, TTC38, ZNF510, ARL2-SNX15, DENND5A, SLC19A1, SLC25A18, LYL1, TMED7, ZNF33B, ATP6V1G1, WDR86, ENKD1, TTC21B,
TXNIP, CHLSN, DCUN1D5, DTX3L, FAM219B, PDCD2, ZNF770, BBX, SMAGP, HGH1, NIF3L1, ZNF101, UGGT1, UST, MOSPD1, CBL, CTDSP1, GPANK1, GPR39, VPS13B, ANKRD22, MRPL13, MYO5C, SPATA2, TYSND1,
AP1B1, SNRPD1, FBRS, PTPN7, RANBP9, NRAS, PI4K2A, RBM17, PPP4C, ZNF570, TMEM14A, ZGPAT, TOGARAM1, GON4L, MYBPC1, STX2, KAT7, RPL28, PIGL, RNF13, TACC1, DDX41, CDCA5, DYNC2I1, SUGP1,
PRDX1, SURF4, KCTD20, SCYGR10, LMTK2, FBXL9P, DRG1, TRAPPC11, UBR4, NDUFAB1, PRDM15, TLCD3B, TRAPPC2B, WDR93, HNRNPU, MIS12, PIKFYVE, PTK6, OPRL1, LRRTM3, TEX19, ENO1, NUDCD1, BICRAL, MAK16,
MTLN, ITGA7, RCCD1, GFER, CERS6, MISO1, PPP1R3E, FNIP1, H2BC3, CAPRIN2, PFDN4, NBN, RBM22, TTC17, USP8, DISC1, PCF11, PSMD1, FBXO31, CSF2RB, TAF6, DHRSX, UBE2E1, EVC, CLDN6,
HLA-DMA, ZNF219, IRX5, ZNF181, LATS1, NYAP1, DNAJC9, PRNP, NSD2, ANO8, SRI, CCNL2, CIMIP5, ZNF268, ANKRD23, MCL1, ODF2L, SPC24, GOT2, PIERCE1, CD93, CORO7, FAM107B, STIP1, STARD7,
NOP2, DNAJC17, FSIP1, ATP10B, ABLIM1, TMEM100, TTC8, CPA3, JPT1, RAPGEF3, DUS2, HACD4, USP2, MARK3, INPP5F, TUFT1, TNFAIP1, BAP18, CS, GNAT1, FUT4, FCMR, ORC1, WASF1, TMPRSS4,
TSNAX-DISC1, DYNC1I1, LRRC32, MRPL4, POLRMT, CMSS1, PRKAB1, HMGXB4, AP4B1, TLN1, SH2B3, R3HCC1L, ZNF691, OXNAD1, COX7C, H1-2, RERE, RCBTB2, DUSP5, CSGALNACT2, RPS26, CFAP298-TCP10L, TXNDC15, GMPR2, PDGFRA,
OAZ3, SLC7A6, MVD, VPS72, TOP3B, RGMB, IGBP1, SREBF1, ZNF852, LRRC41, ZNF484, DLAT, SPAG7, ZNHIT6, CIRBP, DTWD1, LILRA2, AURKA, CNOT4, ZNF616, RBMS1, PARP3, E2F6, EREG, GALT,
TMPRSS3, TCTA, BRAF, PURB, PDS5A, ATG16L1, CAPN7, EEF1AKMT3, LMF2, MLLT6, SLC25A3, RIMKLB, EOGT, MSL1, GRN, TIGD5, CRYZ, RFX3, DNAAF11, OGFRL1, ARPP19, SFT2D3, ATAD5, VIPR1, CISD1,
IQCH, UBE2T, MTRF1L, TMEM214, IL23A, APBB1, YARS2, RTRAF, VPS37C, ZNF512, COQ10A, LZTR1, MBD1, MINPP1, VIPAS39, HOXA5, DPH7, NDUFAF4, PPARA, GIGYF2, MMP16, MAP4, TRMT5, ZNF684, PDCD5,
FEN1, PAICS, MASTL, NEMP2, STEAP2, CCT6B, PSTPIP2, NUMB, TBC1D24, POLR3C, MUTYH, GNG5, ARID4B, WDR5B, GFM2, ZZEF1, ZNF280D, C6orf52, PCTP, ODAD1, ATP6AP1, GNB1L, MKNK1, CDC5L, KLHL18,
MANEA, ZNF37A, FAM177A1, BRCA1, TUBB, H2AZ2, DLX4, CCNB2, CD82, C19orf47, GFM1, SLC35A5, ANKRA2, APBA2, MED11, HDAC1, RIC8B, DDX5, ST3GAL4, CTSG, PPP2CA, APOL3, CNBD2, SF3A2, GPR137,
LDLRAD4, SLC11A2, TET1, NLE1, PCCA, POLR2M, NOC4L, SLU7, SRL, ABHD11, SHC1, SPINK5, SPRY4, MARCHF2, GLRX3, MPZ, ZBTB7C, SAMD9L, SLC33A1, CARF, NUP107, LIN52, USP46, RASGRP3, ZNF385A,
CHMP5, NPLOC4, SMCHD1, ARVCF, EEF2K, PMFBP1, FOXA1, SRSF7, GEMIN2, ADPGK, BAX, MPHOSPH10, UBQLN4, RABGGTA, SLC25A19, LSM10, SMG5, NOL10, TGFBR2, ARMH4, SS18, TYW2, MNT, POC1B, XRCC4,
RPL7L1, GNAL, AFMID, TGDS, DNAJA1, SLC25A53, MIA2, FUS, LMNB1, MRPS27, IDE, LYRM7, TNFAIP8, ERCC3, FLAD1, MMADHC, RUVBL2, LEKR1, AHCYL2, OGDH, CCDC59, MFSD1, BLOC1S1, ADGRD1, IFRD1,
ELF3, CSRP1, CENPL, ARHGEF1, ZNF436, C11orf65, DDX49, COPS8, PHF20, HDLBP, B3GNT2, SIGLEC12, GNPAT, EXOG, DNAJC25-GNG10, FOXP2, UBE3C, KCTD18, SYNJ2, ING2, PPP1R21, TEX2, LAMTOR5, RARS1, PIGC,
TRIM25, EEF1D, MRPS34, BCL11A, TMEM79, KCTD10, PSPC1, PPP6R3, ILF3, ZMYND15, CENPB, TBX6, KRAS, TBCK, SLIRP, NVL, GNPDA1, FRS3, GOLM2, DCUN1D3, SLC39A7, SIGLEC15, TTC19, DBR1, NUP43,
SLC49A3, SLC25A14, VPS26A, ZMAT3, DAB1, BCKDHB, FOXM1, NARF, WDR89, GBA1, PRRG2, CIP2A, TMEM248, RELCH, CCDC12, SHPRH, ILK, ZMPSTE24, SLCO4A1, SHLD1, ADGRL2, VARS1, B4GAT1, KIF17, LAMP1,
UNC50, RFX8, NABP1, TWSG1, RIPOR1, BPHL, CDK1, MARS1, GNE, LSM1, LRATD2, MAP3K11, TXNDC9, CCDC102B, NSUN4, EXOSC6, KIT, TRGV5, ZNF548, VPS51, DHFR2, CDC73, RAB17, KPNA5, FAM168B,
TAF10, BLCAP, CDCA3, IDI1, SLC35F2, TRIM23, DHRS3, MGAT5, NSD1, SKIDA1, EPOR, MARS2, ROS1, MAP3K3, OTOP2, COX7A2, PROSER1, CANT1, TRAPPC8, TRAF6, RRP36, SIRT4, CDC123, IGF2BP3, NIFK,
WDR82, LETM2, NPAS3, NACA, ZNF672, SH3BP1, COX6A1, PPM1J, IDNK, RBM39, PLCL2, ARMH1, NUP37, HNRNPLL, LILRA1, XPO1, HELLS, SLC25A22, TNFRSF21, PKIG, CTDSPL2, HJV, NT5DC3, COL14A1, AKAP1,
SCAMP3, CDIP1, PRR13, USHBP1, ATF6, ATXN1L, FBXO21, INAFM1, EMC7, SUPT5H, SEZ6, NAA50, SPSB3, DCUN1D4, FITM2, PHACTR1, TBCA, PIGN, HSPA1A, PTDSS2, IER5, RAB5A, RALA, IGHMBP2, TBC1D10A,
BMPR2, NUDT19, DTL, TLE2, CCDC90B, SLC43A3, EXOC8, EDC4, LRRC23, ADGRE5, RNF14, COMMD10, IGF1R, BOD1, INTS5, TMEM134, CCDC174, LEPROTL1, SCAI, RALY, ETFA, EIF4E, CCL5, BHLHE40, PDCL,
CDC27, BFSP1, MNAT1, PKMYT1, MS4A14, TTI1, THUMPD3, ACAA2, PRIM2, IFT81, EMP2, SGTA, STARD3, ZBTB7B, CXorf65, PRR14, ZC3H6, CPEB3, PANK2, METTL4, UBL7, RAB6A, ATF2, NPEPPS, CTTNBP2,
WAS, LYPD6, PWWP2A, MTERF4, FKBP8, TMIGD2, CALB1, ANKRD49, DSCAML1, ZNF19, P2RX6, CEP44, NDUFS3, PDSS2, MRPL34, OXCT1, OXA1L, ANAPC1, SFT2D2, PDXK, FXR1, SCYL3, MAN1B1, NDUFA13, SRCAP,
ATP6V0E1, FAM76A, SNRPE, NOXA1, CHCHD4, MITF, FAM216A, SKAP2, YTHDC2, ZNF146, RNPC3, DENND10, CSNK1A1, DNMBP, NCKAP1L, SELENOS, WDHD1, SLC25A32, MACIR, EFNA1, SCO2, ESR2, GMIP, MDH1, DPH6,
SLFN13, IL10RB, POFUT4, RTEL1, MRPL9, TIMP2, ACAD8, RABGGTB, CASP10, APOL6, HIRIP3, APOLD1, MCTP2, LGALS12, FGD4, APBB1IP, YIPF7, OGFOD3, USP38, HACL1, ZNF276, MAP2K1, EPCAM, RNF130, OTUD3,
MREG, UBE2K, ANXA4, SPNS1, ZNF671, FBXW2, FOCAD, ZNF141, ZNF407, SATB1, MEA1, MTO1, APRT, SPAG8, ZNF197, ETV6, FMC1, NPTN, BET1, TLCD1, GRK4, MYO1B, ETF1, LCORL, CFAP263,
NOP14, BDP1, PNISR, CD34, RMI1, RSRC2, RAD54L, UBN1, RARS2, CIAO2B, PHGDH, POLQ, NDRG2, OSER1, PDIK1L, YLPM1, HSF1, TXNDC11, PRPF39, VPS33A, ACTMAP, DCLRE1B, TRAV4, POC5, RPTOR,
GSK3B, KCNQ2, PATZ1, DBF4, DDX31, CHAC2, NIT1, FBXO6, SCLY, HIBADH, PPM1N, TARS2, LNP1, CAPN10, CHST12, MYOZ1, ACACB, LYN, PLA2G2C, SLC27A5, RPS8, ABCC10, CDKN1A, GSTZ1, RANGAP1,
JAG1, ATP2B3, CKAP5, CYP17A1, NR2F6, CEP89, APOBEC3D, GATA1, ANKRD13C-DT, NUDT4, BUD23, DAG1, FNTA, PLVAP, TOE1, SECISBP2, WDR70, SMG9, C22orf46P, CCNC, GNA13, NLGN3, SCRN3, EP400, CBFB,
ZNF701, PARG, PIGV, ZNF596, TRA2B, EIPR1, TSPAN31, EEF1E1-BLOC1S5, GM2A, PEX19, ATXN2L, ATG9A, RNF186, ZNF211, CACNA2D4, PCSK5, RPL23, ZNF490, RPA2, SRSF6, LIPN, EXD3, CDNF, YAE1, LYRM2,
ACTL6A, L3HYPDH, DRC9, MYCBPAP, GABARAP, SEMG2, TRMU, SLC25A28, PIGK, MAP3K6, SLC4A7, HNRNPD, TBC1D10C, RPL3, MKS1, CHERP, TP53I3, MSMO1, NOL6, AP2M1, GTPBP10, CHMP3, LUC7L2, MAPKAPK5, RPA3,
MATCAP1, PSMC2, ANKAR, PAK1, ACAD10, SRSF5, SMNDC1, S100B, SLC25A45, RFXANK, ZNF317, CD46, VARS2, DHFR, YIF1A, OTUD7B, CDKN2D, SLC52A3, LAYN, ATXN7L3, ZNF354A, CNGA1, TAOK3, NEK4, DHX35,
MRFAP1, MAZ, GNAI2, MEF2C, CBR4, STAR, RICTOR, KAZALD1, EVI5, ZFP37, FZR1, CTU1, ARHGAP11B, MRPS33, ARMC10, MR1, XPNPEP3, SDHAF1, ZC3HC1, CCDC117, TNKS, TBC1D8B, SNCAIP, LIN54, TRIM37,
DCLRE1A, CCDC146, GSPT1, LBHD1, EGLN1, CCT8, RUNX1, PSMC4, TARS1, MED15, PARP16, UBE2R2, GSTO1, YARS1, EIF2S1, CACNA1A, CDK2AP1, SEC24B, RCAN1, ZBTB1, ACACA, CPNE2, TRABD2A, PDK1, PPP1R18,
SIL1, ETFB, SMCO4, DNAJB5, RHCE, SMARCC1, SH3BP5, ARPC4-TTLL3, ARSA, PCBP4, ACAP2, NDST2, TTLL11, SCAF8, CWC15, VASP, PIPOX, NSUN6, NFKBIB, INTS12, CNTRL, PYROXD1, CCNJL, SLC9A1, POGK,
PXMP2, DNAJB13, BORCS7-ASMT, DNASE1, C2CD2L, CEBPE, TAF3, ASB8, MAGIX, NSMCE2, NAA15, ARHGAP15, FMO4, TTC31, ACSS2, SSU72, SSBP3, GLCCI1, FLYWCH1, ATG4C, TGM6, DYSF, CCDC163, EFL1, ORMDL3,
PIGU, ZNF202, NECTIN3, SNX20, KLF1, FAM110A, NDUFS2, TMEM243, CLIP1, NDUFV3, ARPC2, ZNF33A, UBALD2, HDHD2, ZNF180, HMX3, CSPP1, CRPPA, CYP2R1, FGF21, PPP1R8, ZBTB14, PLSCR1, HSF2BP, PPM1K,
UBB, HNRNPUL2-BSCL2, ARK2N, BNIP2, IFRD2, BIRC3, NOP9, ASAH1, WDR24, BBS2, HSPA5, VPS13C, SLC29A2, SNX1, COX10, STOM, TFG, CNTLN, CHEK2, GNL3, PLAGL2, PPP1R12B, ASNSD1, ECSIT, FAM156A,
SPCS2, COX18, BANK1, ANP32E, TSPAN4, TPM3, TESMIN, PRDM11, PRKAG2, SRSF1, GPALPP1, UNC13D, DCAF11, GEMIN5, GBF1, TRUB1, LZTS2, ASXL1, ST7L, ARAP1, MALSU1, POLR2F, WWOX, SAP30L, EPM2AIP1,
SLC4A4, MTHFR, NASP, H2BC17, AUP1, CDC50A, NLRP7, NAE1, SAMD4B, RTKN, EIF4G2, SOS1, ZCCHC8, ZNF367, ALDH6A1, HSCB, ZNF561, TSPAN1, THAP12, CDK3, RNF181, ALOXE3, TCEA2, GRPEL2, MEX3C,
RAB2B, STX7, ITGAV, EPS8, FAM174B, TEPSIN, VMAC, IGKV2D-30, SKP2, CBLN3, JUN, CTSC, MT1G, SNRPD3, POLR1A, TOPORS, SYNE1, ACADM, PKNOX1, CMPK2, VGLL4, CEL, RPS29, TMC6, SMCR8,
TMEM106B, VAMP2, TMEM94, FCER1G, TMEM219, THOC1, TRAPPC6B, TOMM20, RPL29, PLAG1, VWA7, SEC22B, FNDC11, FSAF1, GGA2, SIX5, VPS4B, PALD1, SPESP1, DPY19L1, EFHB, PCBP2, E2F1, EED, LPIN2,
CALU, DCAKD, BORCS5, TAS2R14, MRPL33, RNF6, RNF170, CACYBP, SNX19, TPM1, ADRM1, DYRK1A, BET1L, PYGM, STXBP4, SEPSECS, AIF1, KIAA0586, LGR4, AAAS, PDE12, SMDT1, TRIP11, BTRC, JOSD2,
IMPDH2, CTSA, GRPEL1, RFX2, BCO2, TTC14, RBBP6, DDX11, CFL1, ZDHHC6, RAPGEF1, PLEKHA6, EID1, DRAM2, RPL13, ETNK1, NOTCH1, MCC, SYT1, CSTF2, ENKUR, NUP133, UBE3D, LMO3, ZWILCH,
SACK1D, AP3S2, MLLT10, BCAP29, SLC39A11, E2F2, KNSTRN, TARBP2, HAPLN2, SERP1, CBFA2T3, STX18, PPID, EPHX2, FAM187A, RASA1, RCOR1, KDSR, NELFB, ACP3, NUMA1, LYAR, VIRMA, CHUK, IKZF3,
ACOX3, ILRUN, FCHSD2, SEC61A2, WDR44, MFAP3, CRCP, SMARCA4, CCND2, GTPBP3, DCAF6, RANBP3, NUP50, NR1H3, HTR5A, F2RL3, NAT9, RWDD2B, CCNT2, H2AZ1, AASDH, HSPA8, NHP2, LY6K, MAP3K4,
NKIRAS2, GAD1, KIF3B, SIGIRR, HGD, CCDC91, FAM20A, TEX14, PSMD14, RSU1, MCM3, SAMD4A, PON2, PRADC1, DUSP16, GPR82, SGMS1, HECW2, RPP14, DFFB, SMIM26, ARGLU1, NUBP2, CTSO, DDX21,
ADAP1, FAM204A, RPP38, METTL3, DGKA, HEATR5B, KMT2B, GNB1, DEDD, RNF34, KLHL23, TATDN3, WASF2, TCTN3, OTULIN, MEFV, ATG13, WDR18, SH3TC1, CCNB1IP1, GNG4, SNX30, USP31, LANCL2, ZFYVE26,
TAOK1, PUM1, SH3RF2, POGZ, COPS5, TMEM242, RNPEPL1, TMED2, SOD1, DDA1, WASHC5, RASGEF1B, DIDO1, LMO7DN, MRPL44, STYXL1, PIM1, LUZP1, CYB561, RAD51B, FARP2, CCDC34, MAT2A, TTC39A, GMEB2,
NSL1, ARID5B, ZCCHC4, UBAC1, EIF2AK4, ASB1, CIDEB, CDCA8, RAD51AP1, LLGL2, STC2, POMP, RAP2A, ALDOA, ELP2, TNFSF13B, SGO1, PSAT1, BTK, CFAP36, FHL3, NAF1, G2E3, TARBP1, INO80D,
MAP7, POLR1F, CBLL1, XPOT, RPL8, ARF5, TMEM141, GATC, TPK1, CLEC5A, APBB3, ZBTB38, STIMATE, TAF1C, AHSA2P, ASCC3, HSPB6, ARF3, FLVCR1, ARL6IP1, SLC35A1, CHCHD3, CCDC47, TMEM138, NFATC3,
IQCC, CDC25C, PPP3CB, SLCO2B1, TRAF3IP3, SELENOI, RAB11FIP1, RCC1L, ABCD4, SYTL1, C5AR2, ZNF485, PANX1, ITGB3BP, TBP, FUBP1, P2RY12, ZNF8, ZNF396, SNW1, TSR3, RNF125, DIP2A, BTBD10, SPRING,
NCAM2, TNIP3, LRP5, KLHL7, DGKZ, SMAD5, GK, APTX, COX11, PPP1R3D, SPRED1, SDF4, BSDC1, QTGAL, SLC5A3, XIRP2, TMEM268, RNF141, OARD1, C22orf23, TNFRSF10B, SEM1, USP35, RAB3GAP1, COX19,
BTAF1, COLEC10, KLRG1, ULK3, C1GALT1, PYGB, LRP6, LACTB, NUTF2, PLSCR4, TET3, SUCNR1, APC2, ATP8B4, NSRP1, LIAS, TGOLN2, HOXA1, APAF1, ACTR6, RPA1, FOXRED2, EZH2, GPR176, MVB12A,
SYAP1, MAP3K15, KIAA1586, ATAD2B, COG8, OBI1, HSPH1, RPL35, IZUMO4, ASCC2, EIF5A2, MCUR1, NAV3, SFPQ, ZNF773, ISL1, CLNK, HEMK1, ORMDL2, METTL26, ZFP90, PRR5L, FBXO45, MS4A4A, SLC25A21,
XPC, UBE2E2, TRABD, HDGF, LRPAP1, PFDN6, MRPL52, RHBDD1, IFITM2, MRPS17, SERINC4, DAZAP1, KCNQ5, MFAP4, CEP68, ANAPC5, ZBTB9, SOD2, BBLN, SPAG16, ABCC12, TCTN1, ZNF251, AMPD2, INAVA,
PRR15, TMF1, UBE2D2, PRDM10, TLK2, NR1D1, TBXAS1, SSR2, MZT2B, PEX2, H4C1, ZBTB24, BABAM1, ARHGAP1, C19orf12, EEF1B2, VCL, AK5, PROSER3, KAT5, RPRM, ATOSB, KAT14, PIEZO1, NFKBIL1,
WDFY2, SQLE, CXCL16, PPP2R3B, POLE3, TRA2A, TM9SF3, SUPV3L1, UTP11, COG7, HMG20A, PMPCA, ARL4A, SCUBE1, CISH, RBKS, LARS1, DRG2, C1QTNF3, SMAD7, UFM1, HTT, SMARCC2, TTC32, TIMM50,
TOP2A, METTL9, LMBR1, ELOVL1, PKN2, MSANTD4, AP5S1, PPP1CC, DRC4, UBE2V2, LRIG1, TOR1AIP2, SH3BGRL2, GPR87, ST6GAL1, PRC1, UACA, AP5Z1, TMEM60, SELENOT, CREBZF, EDEM2, RBM48, TRGV2, DDRGK1,
SHROOM1, CAB39L, DEXI, RPL26, GGACT, TSN, ZNF517, GALNT3, CDC40, SLC38A6, WDR33, SENP1, SPEF2, KRT36, EME1, SLC17A9, LONP1, LAMP3, PLEKHA8, ERAP1, PPP2R5A, MYNN, ZC3H11A, TRBC2, OFD1,
GIMAP8, MED22, ZCCHC2, THBS3, BZW1, CROT, CARINH, TFRC, SETD3, CBX2, PSMD8, GP6, RBBP4, ADAT3, MED24, UBR5, NOB1, XXYLT1, BTBD1, DDX43, RRP1, SPTLC1, COMMD8, IRF9, TMEM68,
GGH, CUL7, RBAK, SWAP70, TOMM40, AGA, METTL2B, PPP1R14B, RSF1, ARSK, GSTP1, OGFOD1, ZNF565, KLF13, TBC1D31, METTL15, KANSL3, PPP1R13L, PCED1B, DPP8, HSD17B2, CUL2, C16orf54, HSPA2, COX17,
KRR1, CEP57L1, SLC52A2, CCDC30, TAF8, PNPLA6, SNAPC4, TAP2, LMAN2L, ZCWPW2, SNRPA1, SLC25A6, DNAJC3, PXK, SRD5A1, GOPC, TOMM70, FARS2, TSC22D4, CEP290, HS2ST1, HBP1, FANCM, RPL11, PFAS,
GADD45A, PTGES2, ARHGDIB, CPOX, TELO2, PDP2, ZNF627, MMP15, BTF3, ICAM2, ZNF281, ZNF786, SH2D7, AFG2B, SLC17A5, HINT3, EVI2B, PLD1, GPR108, NEU3, RPN2, TTC33, EXTL2, MRPL45, ARID2,
PROSER2, LTA4H, RRM2, RCC1, FEM1A, HSPA1B, MGME1, SDS, OXER1, DDX19A, BCL10, TM2D2, SPOP, ZSWIM7, PJVK, CCDC22, LETM1, LRP10, TTC5, LYRM4, ACTR8, OCIAD1, EPN1, RAD1, MMUT,
MRPS31, ABCF1, NUP42, CCNG2, ARHGEF37, TGIF2-RAB5IF, SF3A3, NDUFA10, STT3A, NLN, HELB, PRR12, CYGB, IL6R, ATP8B3, TMEM217, PLEKHJ1, NRDC, MICALL2, BIN1, PAPOLA, PPP6R2, BAHCC1, KLHDC1, TAOK2,
ATP1A1, LNPEP, YTHDF1, YIPF4, WBP2, MOB3A, NKRF, PEX39, KIAA1958, CST7, GRK6, FBXL14, DDX56, ARL1, IKZF4, LRTOMT, ITPK1, EMP1, MYO6, WIPF2, SMIM13, WDFY3, TMEM91, ERBIN, A2M,
RABGEF1, FDFT1, RBL1, PCK2, MIF4GD, EXOC7, ENY2, IL1RN, S100A9, UMPS, SMG6, LAIR2, FRMD4B, AGO2, RAB34, CACTIN, TP53BP2, NDUFC1, ANG, RPAP1, RMI2, SORL1, DECR1, ZFP14, RPL17-C18orf32,
TMEM69, ANKRD65, ATP6AP1L, NME1, EAF2, GNL1, PTAR1, ZGRF1, IFITM1, XRRA1, GGCX, SAFB, YY1, SMC2, MAN2B2, NACC1, ATP5IF1, CENPP, SLCO1B3, PCSK7, IFNAR1, ZNF227, EXOSC5, IGLV3-22, CNOT7,
TIGD2, TMEM71, UNC119, PTP4A2, UTP18, NREP, SLAMF7, GPX4, TFB1M, GYPB, CENPE, KIF26B, H2BC5, TIMM9, TRMT13, RBPMS, CYP26A1, SHISA5, CD4, PAX8, CEP63, SPN, RBPJ, G3BP2, MS4A6A,
RIN3, RNPEP, ENTPD4, MAP1A, PRPF38A, TM4SF1, ECH1, ARIH1, WDR31, ZC3H18, RHOG, CLP1, SUOX, CNOT9, MRPL15, CENPQ, MRM3, DDX42, ASH1L, GPNMB, BORCS7, ZNF134, DNM1, C9, DCBLD2,
CES3, PAIP2B, MAPK14, HNRNPL, ZC3H12D, PHF13, TRIM40, TNFRSF10A, PLK2, PGBD1, AGAP3, FLCN, TBC1D14, JDP2, BIRC6, MAST4, TSLIG3A, ZNF165, URB2, ASXL2, TRIM44, HROB, RPL10L, TBL2, ABHD10,
ESCO1, MRPL40, FAM43A, EIF3A, THRAP3, FCGR1BP, EIF3K, CLN6, MBD2, CD86, RIOX1, ATRAID, PRRC2C, MAPKAP1, APOBEC3H, NRM, RSAD1, CHMP4B, TMEM144, FOXN2, DCP1B, AGTPBP1, CCSER2, TMA7, HEXIM2,
EIF3M, JAK1, CGGBP1, INSR, CGRRF1, TAF1B, CCDC83, PPCS, PTTG1IP, FASTKD3, NDC80, FIRRM, RNF8, ACCS, TREM2, ZNF324B, DISP2, ADAM11, RECQL, STAM2, ZNF507, DNAAF3, DIS3L2, WEE1, SMC3,
TFAP4, CTNNBL1, ENTREP2, CBLB, METTL14, AHNAK, TMEM97, PRR7, WTAP, ZNRD2, CRISPLD1, CMTM8, ARHGEF17, RNH1, GPBP1, DCAF7, TCF3, TAFA2, EIF2D, ACTR3, KCNC3, JMY, NEK7, PITHD1, HMGA1,
CDC42, RDH13, GPI, TBC1D8, PUSL1, CCDC138, POM121C, ARID1A, KANSL1L, ZHX1-C8orf76, ATG101, HNRNPC, SFXN5, CDC14B, SEMA3D, IDH3B, AKR1B1, CDC25A, GFUS, GEMIN4, DBT, MRPL48, ORC3, MYO7B, TMED1,
LRIG3, NRG4, MEAK7, CENPI, SOCS7, ZFP36L1, NFE2, POLI, C1orf216, KCTD5, UQCRC1, DCTN2, STIM2, RRP9, POLR1G, DIS3, USH1G, CRYM, ZNF695, CORO1A, STX3, APMAP, SYNCRIP, SLC35E1, C1orf74,
ANPEP, DYNC1LI2, ZNF84, GLOD4, RPLP2, ATP5MJ, PTRHD1, MYBL1, CD33, SLC9A5, ME2, MOB1A, NIT2, SEC22A, MED9, FGD6, MARCHF7, SEPTIN9, PHKB, TEAD3, DNAJB4, DIMT1, ZSCAN9, GTF3C6, ANP32B,
NUP35, SGPL1, TP63, ZNF250, STAU1, ATXN3, SCAMP1, GLYR1, TCIRG1, EPPK1, KMT5C, CNNM2, BCAT2, WDCP, ULK4, HMGCS1, IQCN, SLC2A9, YEATS4, SCRIB, PTRH2, ZDHHC23, ARHGDIA, NFKB2, TMEM65,
ZNF736, TMCO6, SPACA6, LCOR, WDR11, ZNF555, HMGCR, PPIP5K2, IRAK1BP1, CYSLTR1, VENTX, RPS15, CYP4V2, FBXW8, SUCLA2, MIDN, TRUB2, ATP9B, HPX, VPS50, DGAT2, KDM2B, DNAJC12, ZFAND4, DDIT3,
CYB561A3, NEK1, CNP, MECR, NMNAT1, TSNAXIP1, MOCS3, IL18R1, GNG2, VSIG10L, PCNX4, SLC30A9, BCKDK, NOLC1, E2F4, ZNF708, MORF4L2, NR2C2, LMLN, RSPRY1, IL40, EVI5L, PIK3CG, MRPL27, S100A11,
ZNF646, ZNF609, ZNF121, DUSP22, EFCAB11, CASP2, SGF29, DBP, PDCD11, IPO13, ANKDD1B, SYCE3, SPHK2, SLC18A2, TREM1, FRMD5, ZSWIM8, GALNT8, USP9X, WDR74, COPB2, NKAP, TFAM, SUB1, CAMKK2,
TRNAU1AP, SMPDL3A, AURKAIP1, ZBED6, SCG5, MIER1, FAM171B, NUFIP1, COMMD7, ARPC4, SEMG1, CFAP97D1, RNF20, RARG, DNAJC2, LYSMD1, CYTH3, DRAM1, TIGD6, SRD5A3, TTLL12, JMJD1C, ATP5MG, RBM23, PRELID2,
CHIC2, AMN1, ZFP82, OSBP, P4HA2, RPL39, MCM2, QTRT2, PSMB4, BPTF, LIMS1, CDKL2, CDKN2AIP, ITGAL, RGL4, LILRB2, MANF, IGFLR1, FAM76B, BCL2L1, FNDC3A, HAVCR2, TEC, STIMATE-MUSTN1, PEAK1,
EPHB3, APIP, NCOR1, PSMD4, TNIP1, ERAL1, GTF3C2, VRK3, CEP152, AP1S3, DYNLT2, AKAP13, CCAR2, TNRC6C, ADAM22, PSMF1, SLC41A2, NOCT, CPSF1, TTC1, PAQR4, ASIC1, AOPEP, PPIL4, SBNO1,
C9orf43, MEGF8, C6orf120, SBK3, STAP1, PELP1, EHD1, TMC8, ACBD3, CIAO2A, PSMD2, ERCC5, BAZ2A, VAMP8, HOOK2, POLD4, TBL3, ANAPC10, DET1, EIF4A3, HEXIM1, EYA3, RNF185, ZBED8L, DCAF12,
ZKSCAN1, RPL27A, TFDP1, STX16, CDCA4, BARHL1, VPS52, MXI1, AARS1, SDE2, PALB2, MAVS, SLC2A1, CLOCK, CFAP298, HSP90B1, RPL12, KLHL20, PIK3C2A, PIP4P1, PDCD7, CDIN1, CTDNEP1, PA2G4, SKIC3
